GO term: cysteinyl-tRNA aminoacylation
Species: Dictyostelium discoideum
Database: Gene Ontology annotations
Description: The process of coupling L-cysteine to cysteinyl-tRNA, catalyzed by cysteinyl-tRNA synthetase. A cysteinyl-tRNA synthetase is a class-I synthetase. The activated amino acid is transferred to the 2'-OH group of a cysteine-accepting tRNA. The 2'-O-aminoacyl-tRNA will ultimately migrate to the 3' position via transesterification.
Identifier: GO:0006423
Parent terms: is a tRNA aminoacylation for protein translation
Aspect: biological process
Evidence codes: IBA biological aspect of ancestor; IEA electronic annotation; ISS sequence or structural similarity

Genes annotated directly (2):
- cysS (cysteine-tRNA ligase): acts upstream of or within, ISS | involved in, IEA; ISS; IBA
- mcysS (cysteine-tRNA ligase): acts upstream of or within, ISS | involved in, IEA; ISS; IBA
